Organism: Homo sapiens
Source: ChEA3 tissue library, liver
Content: genes co-expressed with the factor in samples of this tissue

Co-expressed genes (300):
LNPEP, GRAMD2A, VGLL3, ERCC6, ZNF772, KDM5A, DDX6, RABGAP1, MAML2, ZC3H12C, SAMTOR, TASOR, ATF7IP, PCNX4, SECISBP2L, KLRF2, FAT2, RASA1, EPGN, PCDH9, NEK7, PIAS1, ATM, ZNF551, RHOBTB3,
APC, SLK, CEP97, NECAP1P1, ARID2, TRERF1, SCAF8, ERBIN, CEP85L, BCLAF1, CLEC2A, MTRNR2L4, ZNF678, REST, GLCCI1, TOP2B, DICER1, RAB11FIP1, SMC5, CCND2, PHC3, SP3, GSK3B, TMTC2, SETD2,
ALCAM, TRIP12, MATR3, VPS13C, LATS1, SEMA5A, FER, MTRNR2L6, FRYL, ZBTB1, USP37, CLIC5, ZNF398, GRHL2, ZSCAN25, RESF1, OR5P3, STK17B, ACAP2, KDM3B, SPG11, RNF169, CEP126, POLR2M, ATP8A1,
GAB1, ZNF776, ZNF543, SACK1B, CAND1, KCTD4, RANBP17, MGA, S100PBP, SMAD2, ZNF430, SLITRK6, ZNF426, GPR87, RFX7, PPP1R12A, OR5P1P, DSC3, SETX, RPL17P19, ZNF264, ZNF737, SMARCA5, AHNAK, SMARCAD1,
RSBN1, VEZF1, CACUL1, KIAA0232, SFTPB, DPP8, IRX2, ZNF827, DYRK1A, SESN3, SLF2, KLF8, CLASP2, ZNF708, REV3L, AKAP11, PPP6R3, NSD3, TP53BP1, PNMT, ZNF17, DSG3, KAT6B, SEMA3C, DCAF16,
NRCAM, WFDC12, PTGES, GASK1B, ATP2B4, KLHL9, USP25, RELCH, MIB1, BIRC6, RLIM, PPIP5K2, ZNF431, CERS3, MUC16, MBOAT2, USP34, IFT80, CCP110, KDM5B, MARCHF7, ZNF460, LRBA, FAM13B, KATNBL1,
AQR, LCOR, VPS13B, PCF11, QRFPR, KLHL11, ODF2L, BBX, PBX1, FBN1, RAD51B, ICE2, SENP6, RANBP2, OGA, MUC1, CAB39, ZNF354C, MED13L, ZNF714, NIN, PIK3C3, NCOA3, EXOC4, PBRM1,
SLC44A2, ZNF655, ZNF292, ADAM10, ZNF484, NSD1, DYNC2H1, STAG1, MTRNR2L1, KIDINS220, ZSCAN12, PDCD4, ABCA12, CHML, CHD9, RP11-87O11.1, USP33, PTPN4, ARFGEF1, VPS13D, NMU, KRT5, SRGAP2, ATP11B, ZNF286A,
ALMS1, VGLL1, MTRNR2L8, GALNT7, SAMD9, ZNF439, TLE4, PLCG2, CSDE1, PRR14L, MTR, AGO3, SMCHD1, EPS15, RAPGEF6, PCDHGB6, ATP13A4, ATP10D, CLXN, ZNF257, STRN, WDFY3, ETV3, CAST, DHX15,
RUNX1, ZNF436, DOCK9, ZNF134, MINDY2, TBCK, SNX13, ZNF207, TET2, EPG5, ZNF800, SMARCA2, RIMBP3, LAMA3, PROM2, CENPC, ZNF184, KRT6A, RNASEL, TPR, EFCAB14, SHPRH, ZNF43, ZNF148, ZNF518B,
DNAJB14, PLA2G4A, RIF1, ZMYM4, ZNF724, FUT8, MBD5, MCM9, KANSL1, TASOR2, TMOD3, BRWD1, SLC38A1, ATAD2B, PPP2R3A, TCF12, UBR1, NPAT, CPAMD8, BLTP1, APPBP2, MFAP3, FAR1, TNNT3, NCOA1,
GPR174, CAPNS2, CNOT1, WAPL, SF3B1, RP11-124L9.6, RIMBP3C, ITPKB, NECTIN4, CEP192, UBASH3B, KIAA1143, KMT2C, TRAPPC10, PTBP3, PDS5A, WDR7, ATP7A, GPATCH2L, AKAP10, PHF3, STXBP5, RALGAPB, INTS2, ZNF91

Transcription factor: IKZF2 (IKAROS family zinc finger 2)
